Organism: Drosophila melanogaster
Source: Alliance of Genome Resources disease annotations
Evidence codes: IEA electronic annotation

Associated genes (1):
- ScsbetaA (Succinyl-coenzyme A synthetase beta subunit, ADP-forming): implicated via orthology, IEA based on SUCLA2 (Hsa), Sucla2 (Mmu)

Disease: mitochondrial DNA depletion syndrome 5
A mitochondrial DNA depletion syndrome that is characterized by infantile onset of hypotonia, progressive neurologic deterioration, a hyperkinetic-dystonic movement disorder, external ophthalmoplegia, deafness, and variable renal tubular dysfunction, and has material basis in autosomal recessive inheritance of homozygous or compound heterozygous mutation in the beta subunit of the succinate-CoA ligase gene on chromosome 13q14.
Identifier: DOID:0080124
Synonyms: mitochondrial DNA depletion syndrome 5 (encephalomyopathic with or without methylmalonic aciduria); MITOCHONDRIAL DNA DEPLETION SYNDROME, ENCEPHALOMYOPATHIC FORM WITH METHYLMALONIC ACIDURIA; mitochondrial DNA depletion syndrome, encephalomyopathic form, with methylmalonic aciduria, autosomal recessive; mitochondrial DNA depletion syndrome, encephalomyopathic form, with or without methylmalonic aciduria, autosomal recessive, SUCLA2-related; MTDPS5; SUCLA2-RELATED CONDITION
Parent terms: is a autosomal recessive disease; is a mitochondrial DNA depletion syndrome; is a mitochondrial encephalomyopathy; is a amino acid metabolic disorder
